Organism: Gallus gallus
Source: Gene Ontology annotations
Aspect: biological process
Evidence codes: IEA electronic annotation

Genes annotated directly (2):
- NR2F2 (nuclear receptor subfamily 2 group F member 2): involved in, IEA
- PROX1 (prospero homeobox 1): involved in, IEA

GO term: lymphatic endothelial cell fate commitment
The commitment of a venous blood vessel endothelial cell to a lymphatic endothelial cell fate and its capacity to differentiate into a lymphatic endothelial cell.
Identifier: GO:0060838
Parent terms: is a endothelial cell fate commitment; part of lymphatic endothelial cell differentiation
